Set: GOBP_SEX_DIFFERENTIATION
Species: Mus musculus
Database: MSigDB 2026.2.Mm, GO biological process
Description: sex differentiation
Exact source: GO:0007548

Members (370):
Bik, Wnt4, Mmp2, Nrip1, Bcl2, Kif18a, Crkl, Cbl, Ptpn11, Hnf4a, Mir138-1, Eif2s3y, Arid5b, Nhlh2, Axl, Ing2, Tfap2c, Bok, Lhx1, Hoxd13, Hoxa13, Six3, Retn, Mir742, Cd2ap,
Nipbl, Nr3c1, Star, Insr, Fgf8, Serpinb6a, Nefh, Akap9, Mir672, Sgms1, Phb2, Fshr, Ace, Spink2, Tex19.1, Mir96, Spata2, Mamld1, Dhx37, Trp63, Adam5, Arid4a, Mir881, Dhh, Gata6,
Foxc1, Safb2, Adam2, Nkx2-1, Ccnd1, Cited2, Taf4, Adam26a, Afp, Tesc, Ctnna1, Adam39, Adam1a, Tgfbr1, Hmga2, Scaper, Gdf9, Adam18, Cntfr, Srd5a2, Gmnc, Wnt2b, Pde4d, Zfp830, Edn2,
Mmp19, Bcas2, Ror2, Shh, Esr1, Wnt9b, Mir184, Sry, Fanca, Pdgfra, Wnt5a, Sox8, Amh, Fkbp4, Irx5, Stat5b, Tiparp, Tacr3, Pla2g4a, Npr2, Tlr9, Ctsl, Nppc, Adam20, Ptx3,
Adam34l, Vgf, Adam26b, Ahsg, Foxf2, Lsm14b, Dach2, Qsox2, Lfng, Lhcgr, Bmpr1a, Asmt, Sox9, Spo11, Adrm1, Ncoa3, Ntrk1, Dach1, Bmp6, Abcb1a, Arid4b, Adcyap1, Insl3, Kdr, Acvr2a,
Rara, Jmjd1c, Bmp5, Gas2, B4galt1, Abcg2, Atm, Tbc1d20, Fzd4, Il1a, Ccno, Slit2, Bmp4, Mir135a-2, Hmgb2, Akap8, Six4, Angpt1, Lhfpl2, Eif2b2, Gja1, Atrx, Adam32, Tgfb1, Kitl,
Mir878, Tgfb2, Ren1, Kit, Hoxa9, Eif2s2, Itgav, Sfrp2, Adam6b, Ar, Tmf1, Zfx, Sirt1, Ago4, Foxl2, Mir202, Mir183, Adam21, Sprr2d, Cyp19a1, Ncoa1, Hoxa10, Tex15, Aspm, Rab13,
Fgf10, Sohlh2, Ercc1, Klhl10, Adgrg1, Gata3, Bak1, Pkd1, Inhba, Rnase10, Fance, Mir144, Rbp4, Cga, Srd5a1, Mir471, Mfn2, Lhx8, Nanog, Abcb1b, Dmrt1, Pcyt1b, Bmpr1b, Cftr, Sgpl1,
Src, Cbx2, Dnaaf3, Casp2, Stat5a, Ereg, Nell2, Rdh10, Tsx, Mertk, Lrp2, Mcidas, Fer, Fancf, Schip1, Nkx3-1, Myh9, Dmrt2, Scx, Adam3, Mir138-2, Rac1, Cst3, Sf1, Lgr4,
Hnf1b, Gm17266, Rhobtb3, Brca2, Prdx4, Oas1d, Neurog1, Cebpb, Eif2b4, Insl6, Ermp1, Nos3, Inhbb, Ubb, Mir880, Axdnd1, Mettl13, Tbx3, Rec8, Sfrp1, Ccdc182, Gata4, Atn1, Adam24, Rxfp2,
Wdr48, Dmrta2, Mmp14, Areg, Vegfa, Sema3a, Ube3a, Nr0b1, Icam1, Nr2f2, Eif2b5, Fndc3a, Foxo3, Sox3, Lep, Gpr149, Greb1l, Flna, Runx1, Asb1, Immp2l, Med1, Smad4, Tcf7l2, Arrb1,
Fgf7, Mir135a-1, Fgf9, Tcf7, Ptprn, Adamts1, Bcl2l1, Odad3, Stra6, Adam1b, Map7, Osr1, Casp3, Fst, Dmc1, Fancg, Chd7, Kdm5a, Dmrta1, Brip1, Plekha1, Umodl1, Irf2bpl, Inha, Wdr19,
Sohlh1, Bax, Nup210l, Mir741, Ctnnb1, Ahr, Zfpm2, Notch1, Prps1, Dnajc19, Gata1, Dhcr24, Tyro3, Hoxa11, Nr5a1, Col9a3, Bcl2l2, Zp3, Adam29, Amhr2, Gfra1, Rad21l, Phb1, Fshb, Mir193a,
Tifab, Mir743, Nobox, Tnfaip6, Adam25, Slit3, Hyal3, Msh2, Mir182, Tcf21, Dmrt3, Msh4, Ybx3, Tex11, Bcl2l11, Nup107, Csmd1, Patz1, Mir455, Smad5, Ptger4, Pgr, Hesx1, Nupr1, Lhb,
Dnaaf11, Hsd17b4, Smad9, Tex19.2, Lrp6, Dmrtb1, Esr2, Sycp2, Wt1, Sox2, Serpine1, Arrb2, Nr5a2, Agt, Lhx9, Gnrh1, Sod1, Grk2, Fancb, Idh1
